# neuron remodeling (GO:0016322)

Organism: Drosophila melanogaster
Source: FlyEnrichr library GO Biological Process 2018
Set type: genes annotated to a Gene Ontology biological process

Genes (43):
Atg6 Ca-alpha1D Ca-beta cac CalpA CalpB ced-6 chic Dcp-1 Drice Dronc drpr EcR eff ftz-f1 Hr51 Hrs IKKepsilon Imp kat-60L1 kis Mical mop Pc Pi3K59F
plum SA1 shep shrb SkpA slmb SMC1 Sox14 Stam TSG101 Uba1 usp Usp8 Uvrag Vps15 Vps28 Vps4 vtd
